# GOMF_PROTEIN_TYROSINE_KINASE_ACTIVITY

Organism: Mus musculus
Source: MSigDB 2026.2.Mm, GO molecular function

protein tyrosine kinase activity

Members (141):
Aatk, Abl1, Abl2, Alk, Axl, Baz1b, Blk, Bmx, Btk, Chka, Clk1, Clk2, Clk3, Clk4, Csf1r, Csk, Ddr1, Ddr2, Dstyk, Dyrk1a, Dyrk1b, Dyrk2, Dyrk3, Dyrk4, Efemp1,
Egfr, Eif2ak2, Eif2ak3, Epha1, Epha10, Epha2, Epha3, Epha4, Epha5, Epha6, Epha7, Epha8, Ephb1, Ephb2, Ephb3, Ephb4, Ephb6, Erbb2, Erbb3, Erbb4, Fer, Fes, Fgfr1, Fgfr2, Fgfr3,
Fgfr4, Fgfrl1, Fgr, Flt1, Flt3, Flt4, Frk, Fyn, Hck, Hipk1, Hipk2, Hipk3, Hipk4, Igf1r, Insr, Insrr, Itk, Jak1, Jak2, Jak3, Kdr, Kit, Lck, Ltk, Lyn,
Map2k1, Map2k2, Map2k3, Map2k4, Map2k5, Map2k6, Map2k7, Matk, Melk, Mertk, Met, Mst1r, Mtor, Mup1, Mup11, Mup2, Mup3, Mup4, Mup5, Musk, Nrg2, Nrp1, Nrp2, Ntrk1, Ntrk2,
Ntrk3, Pbk, Pdgfra, Pdgfrb, Pdgfrl, Peak1, Pkdcc, Pkm, Prkcd, Ptk2, Ptk2b, Ptk6, Ret, Ripk2, Ror1, Ror2, Ros1, Rps6ka5, Src, Srms, Stk16, Styk1, Syk, Tec, Tek,
Tesk1, Tesk2, Tie1, Tnk1, Tnk2, Ttbk1, Ttk, Ttn, Twf1, Txk, Tyk2, Tyro3, Wee1, Wee2, Yes1, Zap70

Exact source: GO:0004713
